Organism: Homo sapiens
Source: Enrichr library DepMap WG CRISPR Screens Sanger CellLines 2019
Set type: genes whose CRISPR knockout reduces the fitness of a cancer cell line
Resource: https://depmap.org/

Genes (498):
ABCB4, ACIN1, ACLY, ACTB, ACTR3, ADAM10, ADAM21, ADAT3, ADCK2, ADNP, AK2, ALG10B, ALG13, ALG5, ALG6, ALG8, ALOX5, ANKRD34B, ANKRD65, ANLN, ANXA10, AP1S2, APCS, APH1A, ARID2,
ARL14EPL, ARMC5, ASCC3, ASH2L, ATAD5, B3GALNT1, BCAR1, BDP1, BECN1, BLM, BMERB1, BNIP3, BOD1L1, BOLA3, BPNT2, BRCA1, BRD1, BRD8, BTAF1, BTF3, BUD13, C6orf62, CACNG2, CAMLG, CBFB,
CCDC174, CCDC38, CCDC86, CCNC, CD244, CDCA3, CDK6, CEND1, CENPH, CENPT, CEP55, CEP70, CERS5, CETN3, CHORDC1, CIT, CKS2, CMTR1, CNOT1, CNOT10, CNOT11, CNTNAP3B, COG1, COG2, COG3,
COMMD2, COX19, CPAMD8, CPD, CRLS1, CSDE1, CSTPP1, CTDNEP1, CTU2, CXorf58, CXXC1, CYB5R4, CYFIP1, CYP2C9, DAP, DDA1, DDX3X, DDX51, DEFB129, DEFB4A, DELEC1, DENND10, DHX33, DIAPH1, DMRTB1,
DNAAF10, DNAJC9, DOLK, DPAGT1, DPY30, DROSHA, DYNLL1, E4F1, EDARADD, EEF1G, EFHD2, EFR3A, EGFR, EHMT2, EIF1AY, EIF3K, EIF3L, EIF4B, EIF4G1, ELOVL4, ELP2, ELP5, ENAH, EP400, EXOC4,
EXOSC1, EXT1, EXT2, EXTL3, FAAP20, FAAP24, FAM133B, FAM204A, FAM220A, FAR2, FBXL3, FECH, FKBPL, FLII, GAB1, GAR1, GAREM1, GEMIN2, GET1, GET3, GFER, GGNBP2, GID8, GLCE, GLE1,
GLMN, GLRA2, GLRX5, GPX4, GTF2H2, GTF2H4, GTF3C3, GTF3C4, GTF3C5, H2AB1, H2BC12, H2BC5, H3-3B, HAPSTR1, HBS1L, HEPN1, HGS, HIGD1C, HIRA, HMGB1, HMGN2, HMGN4, HNRNPD, HNRNPM, HPCAL1,
HSCB, HSP90AB1, HSP90B1, HSPA13, HUS1, HYDIN, IFT88, IGF1R, ILK, IMMT, ING3, INTS10, INTS12, INTS15, INTS5, IQCB1, ISCA2, ITGAV, KANSL1, KAT5, KAT7, KCNJ9, KDM2A, KEAP1, KIF14,
KIF20A, KIF25, KLF5, KLRC2, KRTAP19-6, KRTAP4-8, LAGE3, LARP7, LCE3D, LEMD2, LIMS1, LIMS4, LMO7DN, LPGAT1, LRRC1, LRRC37A3, MAEA, MAGED4, MAGED4B, MAML1, MAML2, MAP1LC3B, MAPK1, MARCHF5, MARK2,
MAST2, MAU2, MCL1, MCOLN3, MCTS1, MED1, MED15, MED16, MED19, MED24, MED26, MED29, MEIS1, METRNL, METTL17, MGAT1, MIB1, MIS18A, MIS18BP1, MIX23, MOB4, MPRIP, MRPL27, MRPL45, MRPS18A,
MRPS31, MRPS33, MTF2, MYO9B, NAA25, NACA, NASP, NBAS, NCK1, NCKAP1, NCKAP5L, NCOA3, NDE1, NDUFAF6, NDUFB6, NELFA, NELFE, NFE2L3, NFYA, NFYB, NHERF4, NIPBL, NMI, NOC4L, NOL11,
NOP9, NSMCE2, NSMCE3, NUMA1, ODF2L, OIP5, OLA1, ORC3, OSBP, OSTC, OTUB1, OTUD6B, PAF1, PAIP2, PALM2AKAP2, PAPPA, PARP11, PAXBP1, PC, PCDHB14, PDAP1, PDE1A, PDGFC, PDS5A, PDZD9,
PFDN1, PFDN5, PFN1, PGAM1, PI4KA, PIGC, PIK3C3, PIK3CA, PIK3R4, PKN2, PLK2, PLS3, PNISR, POC1B-GALNT4, POLR1D, POLR3D, POT1, POTEG, POU2F1, PPIL1, PPP1CA, PPP1R15B, PPP2CA, PPP2R3C, PPRC1,
PPT2, PRAC1, PRB1, PRCC, PRDM10, PRKRIP1, PRP4K, PRR23D1, PSENEN, PSTK, PTK2, PTMS, PTTG2, RAB10, RAB1A, RAB21, RAB5A, RAB7A, RAF1, RANBP2, RAPGEF1, RBBP7, RBM27, RBM48, RBPJ,
REPS1, RFC1, RFK, RGS13, RHOF, RLIM, RMI1, RMI2, RNASEK, RNF207, RNF40, RPL10, RPN1, RPN2, RPRD1B, RRAS2, RRP36, RTEL1, RTTN, RUNX3, SACK1D, SAP130, SART1, SASS6, SCGB1C1,
SEC16A, SEC61B, SEC62, SEC63, SETD1B, SHC1, SHOC2, SHQ1, SIGLEC11, SKA3, SKAP2, SLC19A2, SLC35A1, SMAD7, SMARCA4, SNRNP48, SNRPC, SNX17, SNX6, SOS1, SOX9, SPCS1, SPEF2, SPRR2G, SPTLC2,
SRP72, SRPRB, SSR2, STT3A, STX4, SULT1C3, SUPT4H1, SVBP, TAF1D, TAF2, TAF3, TAF4, TAF5, TAF8, TAS2R10, TAS2R20, TBCC, TBCE, TCEAL7, TCEAL9, TELO2, TEX46, TFAM, TFDP1, TGFBR1,
TGFBR2, TGIF1, THG1L, TIMM23, TLN1, TM2D2, TM9SF2, TMEM165, TMEM167A, TMEM184C, TMEM92, TNFSF13, TNRC18, TOMM20, TP63, TPRKB, TRAIP, TRIP12, TSC1, TSC2, TSEN54, TUBB4B, TUBG2, TXNRD1, UBA3,
UBC, UBE2H, UBE2N, UBR5, UFC1, UFL1, UGT1A9, UQCR11, URM1, UROD, USP7, USP8, VARS2, VBP1, VCX2, VEZF1, VEZT, VMA21, VMA22, VPS13D, VPS26A, VPS29, VPS37A, VPS50, WAC,
WAPL, WDR26, XPO5, YPEL5, YY1, ZC3H13, ZC3H18, ZCRB1, ZFP36L1, ZMAT2, ZMAT5, ZMYND8, ZNF148, ZNF320, ZNF443, ZNF471, ZNF501, ZNF559, ZNF574, ZNF732, ZNHIT6, ZNRD2, ZRSR2

Gene list: NCI-H3118
